# PF-956980

Organism: Homo sapiens
Source: Probes & Drugs

Targets (4):
- TYK2 (tyrosine kinase 2): inhibitor; biochemical pActivity 6.89
- JAK1 (Janus kinase 1): inhibitor; biochemical pActivity 8.12
- JAK3 (Janus kinase 3): inhibitor; biochemical pActivity 8.55
- JAK2 (Janus kinase 2): inhibitor; biochemical pActivity 8.15
